Organism: Drosophila melanogaster
Source: Alliance of Genome Resources disease annotations
Evidence codes: IEA electronic annotation

Associated genes (1):
- Rop (Ras opposite): implicated via orthology, IEA based on STXBP2 (Hsa)

Disease: familial hemophagocytic lymphohistiocytosis 5
A hemophagocytic lymphohistiocytosis that has material basis in a mutation of the STXBP2 gene on chromosome 19p13.2.
Identifier: DOID:0110925
Synonyms: familial hemophagocytic lymphohistiocytosis 5 with or without microvillus inclusion disease; FHL5; HLH5; HPLH5; STXBP2-RELATED CONDITION
Parent terms: is a monogenic disease; is a Familial Hemophagocytic Lymphohistiocytoses
